# MutLalpha complex

Organism: Bos taurus
Source: Gene Ontology annotations
Aspect: cellular component
Evidence codes: IBA biological aspect of ancestor; IEA electronic annotation

A heterodimer involved in the recognition of base-base and small insertion/deletion mismatches. In human the complex consists of two subunits, MLH1 and PMS2.

Genes annotated directly (2):
- MLH1 (mutL homolog 1): part of, IBA; IEA
- PMS2 (PMS1 homolog 2, mismatch repair system component): part of, IBA; IEA

Identifier: GO:0032389
Synonyms: MLH1/PMS2 complex; MutL-alpha complex
Parent terms: is a mismatch repair complex; is a nuclear protein-containing complex
